Immunoglobulin unspecific (Ig)
Therapeutic Target Database, successful target



Drugs by highest clinical status
Approved: Vaccinia immune globulin (modulator)
